# Golgi vesicle fusion to target membrane (GO:0048210)

Organism: Mus musculus
Source: miEAA, GO Annotations indirect mature

microRNAs (6):
mmu-miR-5101, mmu-miR-669b-5p, mmu-miR-17-5p, mmu-miR-362-5p, mmu-miR-34b-5p, mmu-miR-758-3p
